Organism: Homo sapiens
Source: DISEASES (Jensen lab), knowledge channel; confidence from 1 to 5

Genes annotated directly (2):
- EXT1 (exostosin glycosyltransferase 1): confidence 5, MedlinePlus | confidence 4, UniProtKB-KW
- EXT2 (exostosin glycosyltransferase 2): confidence 5, MedlinePlus | confidence 4, UniProtKB-KW

Genes annotated directly: confidence 5, MedlinePlus (6):
- SOST (sclerostin)
- TNFRSF11B (TNF receptor superfamily member 11b)
- ZNF687 (zinc finger protein 687)
- PFN1 (profilin 1)
- SQSTM1 (sequestosome 1)
- TNFRSF11A (TNF receptor superfamily member 11a)

Term: ICD10:M893
